Organism: Rattus norvegicus
Source: Gene Ontology annotations
Aspect: molecular function
Evidence codes: IDA direct assay

Genes annotated directly (1):
- Amd1 (adenosylmethionine decarboxylase 1): enables, IDA PMID:21048303

GO term: putrescine binding
Binding to putrescine, 1,4-diaminobutane, the polyamine formed by decarboxylation of ornithine and the metabolic precursor of spermidine and spermine.
Identifier: GO:0019810
Parent terms: is a polyamine binding; is a cation binding
